GO term: acetylcholine catabolic process
Species: Mus musculus
Database: Gene Ontology annotations
Description: The chemical reactions and pathways resulting in the breakdown of acetylcholine, the acetic acid ester of the organic base choline.
Identifier: GO:0006581
Synonyms: acetylcholine breakdown; acetylcholine catabolism; acetylcholine degradation
Parent terms: is a acetylcholine metabolic process; is a catabolic process
Aspect: biological process
Evidence codes: IBA biological aspect of ancestor; IDA direct assay; IEA electronic annotation; ISO sequence orthology

Genes annotated directly (2):
- Ache (acetylcholinesterase): acts upstream of or within, IDA PMID:16434405; IDA PMID:7512968 | involved in, IBA; ISO; IEA
- Bche (butyrylcholinesterase): involved in, IBA
